Cell type: Oxyphil cells
Species: Mus musculus
Database: PanglaoDB
Organ: Parathyroid glands
Germ layer: Endoderm

Canonical markers (2):
Gcm2, Slc2a4
